Organism: Homo sapiens
Source: Harmonizome dataset CCLE Cell Line Gene CNV Profiles
Set type: cell line
Association: gene-cell line associations by copy number variation of gene across cell lines
Measurement: copy number variation by microarray

High copy number (479):
MIR221, MIR222, CFHR5, CFHR2, RC3H1, SERPINC1, SNORD79, ZBTB37, SNORD80, SNORD78, SNORD76, GAS5, SNORD75, SNORD74, GAS5-AS1, SNORD44, SNORD81, SNORD47, SNORD77, PFKFB2, YOD1, FCAMR, C4BPB, C4BPA, FCMR,
C1orf116, PIGR, OCM2, DARS2, UBA6, PARD3B, METAP2, CDR1, F9, SRD5A1P1, SOX3, LINC00632, SPANXD, LDOC1, MIR320D2, CXorf66, MIR505, MAGEC2, LINC00842, MAGEC3, SPANXC, SERTAD4-AS1, SERTAD4, UTP25, G0S2,
HSD11B1, MIR4260, SYT14, SPANXB1, MAGEC1, ATP11C, LCE3B, SPANXN4, PLXNA2, TRAF3IP3, C1orf74, IRF6, CAMK1G, LAMB3, LPGAT1, KCNH1, MCF2, RD3, LINC00467, TRAF5, RCOR3, NEK2, SLC30A1, UBE2NL, SLITRK4,
SPANXN2, CD34, TAF5L, ABCB10, URB2, NSL1, TATDN3, FLVCR1, FLVCR1-DT, VASH2, ANGEL2, CEP350, FAM163A, TOR1AIP2, TOR1AIP1, SPANXN1, RBBP4, NHSL3, YARS1, RGSL1, SYNC, LINC00272, GLUL, SPANXN3, TEDDM1,
NPHS2, TDRD5, MIR4764, ACTA1, NUP133, SLITRK2, BATF3, NENF, SNORA16B, GARIN4, MIR890, MIR892A, MIR892B, MIR888, MIR891A, MIR891B, SPHAR, INTS7, MIR3122, FMR1NB, FMR1, FMR1-AS1, PFN1P2, LOC653513, PACC1,
ZNF648, SMYD2, RPS6KC1, LINC00538, PROX1, RNASEL, LOC284648, RGS16, RGS8, MIR205, MIR205HG, RNF187, HLX, FLJ23867, LHX4-AS1, MTARC1, QSOX1, RAB4A, LHX4, ATF3, DYRK3, MAPKAPK2, IL10, IL20, IL19,
MIR514A1, MIR664A, SNORA36B, RAB3GAP2, AURKAP1, DTL, DISP1, IARS2, MIR194-1, MIR215, PPP2R5A, MAP10, NTPCR, HHAT, H3-3A, IL24, DISC2, TSNAX, MIR3121, EGLN1, MIR29B2, LOC148696, MIR29C, ANGPTL1, LINC02817,
MIR4666A, H2BC26, H2AC25, DUSP10, MIR548I4, C1orf115, CD55, SIPA1L2, DUSP5P1, RHOU, CENPF, TOR3A, FAM20B, KIAA1614, RASSF5, MIR4424, TEX35, C1orf220, MIR4742, CNIH3, RPS10P7, CR2, DHX9, MIR510, CR1L,
STX6, LINC01699, MR1, IER5, MARK1, BPNT1, TLR5, CCDC185, LEFTY2, SDE2, ACBD3, SLC30A10, SUSD4, EPRS1, RNU5F-1, TMEM63A, AASDH, CR1, SPRTN, EXOC8, MTARC2, H3-4, TRIM17, SNRPD2P2, FBXO28,
LINC00582, NPL, TRIM11, MIXL1, CD46, RALGPS2, SHCBP1L, RGS2, WNT9A, MIR5008, GJC2, PRSS38, IBA57, GUK1, RGS13, MRPL55, WNT3A, MIR3620, ARF1, C1orf35, RGS1, JMJD4, LOC100130093, ZNF847P, SNAP47,
TP53BP2, CACNA1E, ZNF678, BRINP2, PTGS2, PLA2G4A, CAPN8, CNIH4, WDR26, CSRP1, MIR508, MIR506, MIR507, MIR509-2, MIR509-1, MIR509-3, DAPK1, MIR320B2, ABL2, PSEN2, SRP9, ARV1, TTC13, PYCR2, LEFTY1,
TAF1A, HHIPL2, MIR4427, FAM89A, MIR1182, KCNK1, DEGS1, MAP3K21, FSAF1, EIF2D, GNPAT, LOC149373, MIR488, PAPPA2, LAMC2, LYPLAL1, LIN9, STUM, LBR, UBE2T, LOC730102, RASAL2-AS1, PARP1, ZNF281, ELF3,
CCNQP1, KCTD3, MIR1231, LINC00862, PGBD5, EDEM3, MIR5191, NR5A2, MIR1278, ACBD6, GLRX2, DDX59, KIF14, LAMC1, PHLDA3, CCSAP, MIR514B, CAPN2, IKBKE, ODR4, OCLM, PDC, NVL, SPATA45, CAPN9,
COQ8A, TIMM17A, CTSE, MIA3, BROX, FAM177B, AIDA, CDC42BPA, GPR37L1, PTPN14, LMOD1, TRIM67, LYPLAL1-AS1, PCNX2, TGFB2-AS1, KDM5B, CYB5R1, TNNT2, LAD1, PCAT6, GPATCH2, ADIPOR1, TNNI1, AVPR1B, RUMY1,
RNPEP, NAV1, PTPRC, SEC16B, ASTN1, RO60, UCHL5, ATP6V1G3, AGT, TMEM9, IGFN1, ITPKB, COG2, RGS18, RGS21, XPR1, BRINP3, TPR, PRG4, GS1-279B7.1, IVNS1ABP, C1orf198, TGFB2, SHISA4, IPO9,
LINC00210, PTPRVP, PTPN7, ARL8A, C1orf21, SLC35F3, CRACD, KIAA0040, RRP15, ADORA1, MYOG, PPFIA4, SLC45A3, BTG2-DT, BTG2, CHI3L1, CHIT1, LOC148709, MGAT4EP, RABIF, MIR4671, PPP1R12B, TSEN15, COLGALT2, CEP135,
MIR181A1, MIR181B1, SMG7-AS1, NCF2, SMG7, APOBEC4, ARPC5, EXOC1, SRGAP2, LEMD1-AS1, SLC60A1, MIR135B, CDK18, LEMD1, LOC284578, CACNA1S, ASCL5, GDF1, CERS1, LOC644145, RNF2, GPR156, UPF1, HMCN1, OBSCN,
RPS7P5, NIBAN1, NMNAT2, ELK4, LOC284581, SLC26A9, F13B, GPR52, CRB1, ZBTB41, LRRN2, MRPS14, CACYBP, SOX13, TNN, MIR1537, LGR6, PM20D1, TMEM183A, RAB29, ZBED6, SLC41A1, NUCKS1, FMOD, PKP1,
ZP4, LOC100130331, KLHL12, ASPM, OPTC, PRELP, HOMER3, DDX49, GGPS1, LAX1, ETNK2, REN, SCARNA3, B3GALNT2, TBCE, MYBPH, KIF21B, RASAL2, TMEM81, COPE, LINC00260, SNORA77, LHX9, C1orf53, MIR514A3,
MIR514A2, ENAH, NUAK2, DSTYK

Low copy number (982):
LINC01122, LINC01621, ANGPT4, ATP6V1B1, PIEZO1, ACTG2, CAPN13, HS3ST2, CHP2, LOC613037, CD19, CORO1A, NFATC2IP, MIR4517, RABEP2, LAT, SPNS1, SH2B1, LOC100289092, ATP2A1, TLCD3B, ATXN2L, TUFM, GDPD3, FIMP1,
ALDOA, MIR4721, MAPK3, KIF22, ZG16, C16orf54, PRRT2, MAZ, YPEL3, TBX6, PPP4C, QPRT, CDIPT, MVP, SPN, PAGR1, CDIPTOSP, SEZ6L2, ASPHD1, TMEM219, KCTD13, HIRIP3, MIR5192, CCT4, FAM161A,
LCMT1-AS2, TNRC6A, ZKSCAN2, LOC554206, LCMT1, IL21R-AS1, KDM8, FLJ21408, NSMCE1, PAK3, GTF2H3, MOSMO, UQCRC2, VWA3A, RRN3P1, ERN2, PLK1, DCTN5, COG7, UBFD1, PALB2, EARS2, GGA2, RBBP6, C16orf82,
RRN3P2, SMG1P5, SLC7A5P1, CD207, VAX2, CLEC4F, FIGLA, AHSA2P, SNORA70B, B3GNT2, TGFA, SNRPG, C2orf42, TIMCC, SNRNP27, TMEM17, TIA1, LOC644838, ETAA1, C1D, BMP10, GKN2, MEIS1-AS3, SERTAD2, RAB1A,
LGALSL, NFU1, LOC100133920, MIR4434, SLC1A4, PNO1, LOC339807, MIR3126, FBXO48, GMCL1, AQP8, SLC5A11, ARHGAP17, CNRIP1, CRACDL, NAT8B, PAIP2B, ZNF638, C2orf78, STAMBP, DUSP11, FBXO41, TPRKB, SMYD5, PRADC1,
NOTO, CCT7, MPHOSPH10, SFXN5, SPR, EMX1, RAB11FIP5, IL27, APOBR, CLN3, CYP26B1, SBK1, NUPR1, TEX261, OR7E91P, SGF29, ANKRD53, SULT1A2, NAT8, IL21R, GTF3C1, CST5, GBP4, ADD2, RRN3P3,
NPIPB5, SMG1P1, C2orf81, MOGS, INO80B, LOXL3, TET3, CCDC142, DQX1, HTRA2, PCGF1, LBX2, MTHFD2, DCTN1-AS1, MRPL53, RTKN, DGUOK, WDR54, AUP1, DCTN1, MOB1A, TLX2, BOLA3-DT, DOK1, LBX2-AS1,
TTC31, INO80B-WBP1, WBP1, BCYRN1, ATG3, PDZD9, IGSF6, CDR2, SNORA36C, KCNK10, AAK1, USP31, SCNN1G, NDUFAB1, CACNG3, PEX13, SANBR, LOC339803, DEMA1, XPO1, YPEL5, PCBP1, PCBP1-AS1, LINC01816, PCYOX1,
MXD1, ASPRV1, MIR4778, UGP2, ANTXR1, PLEK, AFTPH, LOC400958, PPP3R1, CEP68, APLF, MDH1, LOC100132215, OTX1, ANXA4, ALMS1, EGR4, NAGK, XPO6, CRIM1, CFAP36, MIR216B, MIR217, MIR216A, PPP4R3B,
SLC4A5, BOLA3, SEMA4F, M1AP, KCNIP1, TMSB10, GTF2H2B, SMA4, SERF1A, SMN1, SERF1B, SMN2, MIR4264, REG3A, REG1CP, LRRTM1, MIR5000, HK2, POLR3E, EEF2K, METTL9, PNPT1, SCNN1B, FANCL, ACTR2,
DOC2A, INO80E, MIR4432, BCL11A, PUS10, REL, PAPOLG, REL-DT, USP34, KRTAP8-1, SYN2, PELI1, COMMD1, KLHL36, DNAAF10, GFPT1, DBIL5P2, EHBP1, LCLAT1, PLEKHH1, RPS6KA2, MIR3682, SEMA4D, FUNDC2P2, LOC90784,
GCFC2, EVA1A, TAOK2, WFDC1, GGTLC1, VPS54, GKN1, MEIS1, DIRC3, CMSS1, FILIP1L, MLYCD, MTHFSD, FOXC2, FLJ30679, DYSF, ARHGAP25, MCEE, ATP2B2, IL4R, ALMS1P1, SYNM, GPR75, RPL23AP32, PRORSD1P,
CLHC1, RPS27A, MIR1910, CLMB, EFEMP1, GINS2, PGPEP1L, TRABD2A, SUCLG1, KCMF1, GGCX, MAT2A, LOC100630918, SMYD1, KRCC1, MIR4780, FOXI3, FABP1, THNSL2, REG1B, EXOC6B, DNAAF1, HSDL1, RLIG1, TMTC3,
CEP290, ZC3H11D, VRK2, KITLG, CIBAR2, ZDHHC7, LINC00309, TMEM230, PCNA-AS1, PCNA, MEAK7, COTL1, LBH, PROKR2, AUH, FOXL1, LOC728084, BUB1, CCDC88A, MIR5093, ERLEC1, MTIF2, FOXF1, RPIA, EIF2AK3,
SPMIP9, LOC146513, KDM3A, TGOLN2, MIR4779, CHMP3, SNORD94, LOC284950, POLR1A, CD8A, CAPG, SH2D6, C2orf68, USP39, GNLY, PTCD3, RNF181, TMEM150A, ATOH8, VAMP5, VAMP8, SFTPB, ANAPC1P1, LINC00917, REG3G,
ANKRD30A, KCNG4, MIR103B2, MIR103A2, PANK2, MIR558, MIR4765, LINC01433, ADRA1D, SULT1A1, TSLIG3A, LOC400548, FLJ33581, SLC23A2, PRND, PRNT, PRNP, MAP1LC3B, MBTPS1, ATP2B1-AS1, WDPCP, GALNT4, POC1B-GALNT4, DUSP6, GSE1,
EMC8, LOC727710, LINC00311, ASB3, CHAC2, PSME4, ATP2B1, ANKRD36BP2, ELMOD3, DNAH6, ST3GAL5, IMMT, POLE4, SPRED2, SPEF1, CENPB, CRISPLD2, MIR4436A, AVP, UBOX5-AS1, MRPS26, UBOX5, OXT, GNRH2, FASTKD5,
DDRGK1, SNORA51, ZNF343, C20orf141, SNORD86, TMEM239, SNORD57, MIR1292, NOP56, CPXM1, TGM6, SNRPB, PCED1A, SNORD110, SNORD56, SNORD119, SLC4A11, GFRA4, EHD3, LOC100271832, KATNIP, MYADML, PDYN, KIAA0513, FENDRR,
C16orf95, CST2, CST8, CST13P, NXT1, CSTL1, CST4, CST9, CST3, CHGB, LOC643406, BTBD3, SNX29P2, LOC100289473, TRMT6, ADISSP, LOC100288911, GPR75-ASB3, CCDC85A, RNF24, FEZ2, SULT6B1, CEBPZOS, CEBPZ, RNF103,
MRPL35, RETSAT, CD8B, EIF2AK2, OSGIN1, NECAB2, DPY30, SPAST, SLC30A6, YIPF4, NLRC4, ACSS1, LINC00652, LOC100270804, VPS16, ITPA, LZTS3, ADAM33, SRD5A2, CDC25B, AP5S1, LGSN, KIZ, SMOX, SIRPG,
SCP2D1, SEL1L2, NDUFAF5, ESF1, LINC01270, PROKR1, USP10, CRLS1, LRRN4, SIRPA, CST1, CD93, GZF1, NAPB, CST11, LINC00656, CDS2, POC1B, NAA20, BMP2, GPCPD1, FKBP1A, RAD21L1, SIRPD, ISM1-AS1,
SDCBP2-AS1, FKBP1A-SDCBP2, SDCBP2, MCM8, NSFL1C, SIRPB2, HSPA12B, LOC375196, ZNF337, ENTPD6, NINL, LOC284798, VSX1, NANP, CST9L, INSM1, CYP1B1, QPCT, GPATCH11, PRKD3, TCF7L1, HAO1, TMX4, TASP1, SHLD1,
GALNT2, SNAP25, APMAP, LAMP5, ANKEF1, TGM3, DNAAF9, EBF4, IDH3B, ATRN, SIGLEC1, STK35, FAM110A, SULT1A3, SLX1A-SULT1A3, LOC613038, SLX1B-SULT1A4, SLX1A, SLX1B, BOLA2B, LOC388242, LOC606724, BOLA2, SULT1A4, SSTR4,
THBD, SCP2D1-AS1, CA5A, JPH3, TMEM74B, ZCCHC14, PPP1R21, FOXN2, STON1, LHCGR, LINC00658, CRNKL1, SNPH, PSMF1, ISM1, LINC01432, GINS1, TMEM178A, HNRNPLL, CDKL4, THUMPD2, TCF15, SRXN1, RTN4, VIT,
NDUFAF7, CDC42EP3, LOC285074, LINC00261, BIRC6, TRPC3, MKKS, PTPRA, PTP4A1, COX4I1, SMG1P2, LOC284788, SLC7A5, LOC400558, CDH15, SLC22A31, SPATA2L, ZNF276, SPATA33, VPS9D1, VPS9D1-AS1, CHMP1A, CDK10, DPEP1, RASSF2,
LOC339593, RIN2, C20orf202, SRSF7, IRAK2, DHX57, MORN2, GEMIN6, LOC100130264, ARHGEF33, ABHD12, PYGB, FBXO11, RALGAPA2, CSNK2A1, JAG1, HSBP1, STRN, HEATR5B, SNAR-H, KLHDC4, LINC00304, HS3ST4, TMC2, CAPN14,
TTC27, XDH, SLC52A3, FERMT1, SNORD68, CTSO, PRKCB, FANCA, CALM2, ACSF3, MSH6, SNRPB2, OTOR, PHF3, FOXA2, TAF1C, SLC38A8, SNAP25-AS1, DTD1, NRSN2, ZNF778, SPG7, STPG4, MIR559, EPCAM,
APRT, CDT1, MIR548A2, SOS1, WDR7, SCRT2, SPTBN1, TRIB3, RBCK1, SLC25A51P1, ATL2, PAK5, OTOA, DEFB129, DEFB128, DEFB132, ZCCHC3, C20orf96, TBC1D20, CD109, EEF1A1, SLC17A5, FLRT3, SOX12, CPNE7,
SNX5, SNORD17, PABPN1L, TRAPPC2L, DEFB126, CFAP61, SYNDIG1, SLX4IP, REG1A, MTO1, KHDC3L, DDX43, OOEP, CGAS, TUBB3, MC1R, SPIRE2, CENPBD1P, TCF25, DEF8, LOC100287036, ATP2C2, PRDM7, AGMO, DSTN,
BFSP1, MIR3939, DPPA5, KHDC1, RSPO4, PLCB4, LOC728730, ITPR1, EXD3, SHROOM4, MRPL19, KHDC1L, SPTLC3, LINC00486, GPR31, MIR30A, MIR30C2, OGFRL1, NCAM2, AFG3L1P, MIR4282, SLC24A3, RNASET2, PCSK2, RRBP1,
BANF2, FAM135A, SDHAF4, KCNK12, GALM, MAP4K3, EML6, LMBRD1, REEP1, GALNT14, LINC00472, URAHP, GAS8-AS1, DRC4, CEP43, LOC100506804, COX7A2, COL12A1, TTC7A, CNTNAP5, FSHR, KCNQ5-AS1, CLIC5, FAM74A4, KIF16B,
DEFB127, RMDN2, IL17C, CYBA, MVD, CDC50A, COL9A1, SMAP1, MSH2, SENP6, GALNS, SNAI3, MAVS, MIR5189, ZFPM1, RPL13, CBFA2T3, TPSG1, DBNDD1, NKX2-6, TCP10L3, DACT2, BANP, ZNF469, AFDN-DT,
HEY2, HDDC2, LOC643623, C6orf58, MTCL3, KIAA0408, RNF146, AFDN, HGC6.3, RSPO3, GRIA3, CCR6, STX7, HTR1B, CLVS2, SMPDL3A, FABP7, SNAI3-AS1, TAAR5, TAAR3P, SNORA33, SNORD100, RPS12, SNORD101, SLC18B1,
LINC00326, TAAR6, TAAR8, RNF217-AS1, HINT3, TRMT11, ZC3H18, ECHDC1, CENPW, MYO6, FILIP1, AGAP1, IMPG1, NMBR, TCF21, LINC01312, ELOVL4, VNN2, VNN3P, RNF166, TAAR2, TAAR1, TAAR9, LRRTM4, BCLAF1,
MTFR2, STON1-GTF2A1L, GTF2A1L, MIR4465, MIR3662, SERINC1, GJA1, HMGN3-AS1, HMGN3, RNF217, TPBG, IBTK, CIMIP6, CTNNA2, TMEM244, CYP1B1-AS1, IRAK1BP1, VNN1, ADAD2, TENT5A, ARHGAP18, EYS, MIR3668, RIPPLY2, CYB5R4,
EYA2, VTA1, PEX3, ADAT2, FUCA2, HYMAI, SF3B5, TTLL2, CACNA1H, COL19A1, SMLR1, B3GAT2, LINC01010, CITED2, ALDH8A1, HSF2, NHSL1-AS1, CCDC28A, HMGA1P7, SLC2A12, CADM1, TBP, PSMB1, PDCD2, LINC01277,
TSPYL6, LCA5, LINC01013, LOC154449, MIR4644, DLL1, LOC100132735, FAM120B, TTK, PRSS35, TBX18, SLC35D3, IL22RA2, MRAP2, ATG5, CCN2, OLIG3, PHIP, OR2A4, CTAGE9, DYNLT2, C6orf120, PHF10, ENPP1, MTRES1,
ADGRG6, LOC285740, LTV1, TPD52L1, LOC645434, ERMARD, LOC100134868, THEMIS, CCDC74B, MED15P9, ARG1, ABRACL, REPS1, LOC100507462, RWDD2A, MYB, PGM3, KIF25, MED23, POPDC3, LOC100130476, NHEG1, SNAP91, CEP162, LIN28B-AS1,
CLEC18C, LINC00242, PDE7B, ENPP3, ADAMTS17, PBOV1, LOC153910, STX11, ZC2HC1B, ECT2L, PERP, HEBP2, MIR3145, QRSL1, DCC, HECA, TBPL1, LINC00654, AHI1-DT, FRMD1, SAMD3, NT5E, CRYBG1, POPDC1-AS1, BRD7P3,
PLN, TNFAIP3, IL20RA, PRDM1, LOC100287632, LIN28B, PLAGL1

Set: SNU324
cell line derived from pancreas (Cancer Cell Line Encyclopedia)
